Organism: Mus musculus
Source: Enrichr library ChEA 2022
Set type: target genes near binding peaks of a transcription factor in ChIP experiments
Resource: https://maayanlab.cloud/chea3/

Genes (844):
Ankrd35 Mras Ppp2r2d Vdac1 Gstt2 Ark2c Klf9 N4bp1 Cmas Ppp1r16a Taco1 Dis3l2 Wnt3a Dab1 Mcph1 Mdk Arid2 Ifitm2 Coq10a Vegfc Pcdhga3 Adamtsl1 Slc27a2 Hunk Spint1
Serping1 Arhgef3 Zfp36l1 Fbxw4 Zmynd8 SIGLEC5 Slco2a1 Actr1b Pml Fbxl3 St3gal2 Pcdhga12 Wasf2 Dok5 Skap1 Kcnq1 Nphs1 Syt3 Pitx2 Cacna2d4 Ror2 Camk1d Tcp11 Cdyl2 Adcy5
Ralgds Pdgfa Nkain4 Cplx1 Cnot2 Lats2 Trim2 Slc10a7 Rapgef1 Nucleolin Cidea Rarg Mov10 Cdkl3 Txnrd2 Stk11ip Lama5 Obsl1 Podxl Kcnj1 Maml2 Triml2 Ddc Srgap3 Gdpd5
Utrn Abcg1 Dpyd Lima1 Smyd2 Morc1 Spats1 Ahi1 Zbtb7c Bard1 Plcb1 Nmnat2 Atp10a Dlgap4 Ubxn11 Arl15 Ccdc148 Fblim1 Cdx1 Slc22a23 Tmem63a Ntng2 Nuak1 Myb Kdm2b
Krtap13-1 Bank1 Pim1 Acsl5 St8sia6 Sulf1 Golga4 Sorl1 Nolc1 Gck Pdk1 Lyzl4 Ifitm5 Ttpa Zfhx3 Esrrb Mtmr12 Dennd5b Pcdhgb4 Cnn3 Dscaml1 Pdia6 Mybl2 Set Tfrc
Prmt8 Il6st Cdc42ep3 Lrrc52 Csgalnact1 Rbpj Pcdhgb5 Nsmce2 Avpi1 Drd3 Rhoa Acaca Pcdhga8 Gjb5 Rara Ube2b Frmd4a Taf8 Slc17a9 Sox2 Sptlc2 Elk1 Ulk1 Timp3 Reps2
Fam178b Rasgef1a Tcp11l2 Pdcl2 Pik3c2b Hspb8 Slc35f4 Ldlrad3 Zswim5 Luzp1 Foxn3 Tle3 Muc1 Kcng4 Dpf1 Sun1 Mybpc1 Arid5b Zic5 Smarcd1 Treml1 Cripto Agpat2 Myl6 Rusc2
Dlgap3 Cdh2 Ric8b Ampd1 Rfc5 Sstr3 Frem2 Znrf1 Ankrd52 Cbx5 Skil Kcnk3 Mmp11 Trh Ntrk2 Cobl Nf2 Dnmt3a Acvr1b Cldn4 Twf2 Crtac1 Zbtb34 Wsb2 Satb1
Ei24 Anxa11 Kctd16 Kcnh1 Cxxc5 Magi1 Vav2 Zfr2 Mtf1 Slc25a40 Bnc2 Abhd11 Setx Itgb5 Hsp90aa1 Nrip1 Arhgef18 Agpat3 Nbr1 Klf3 Nhsl1 Eif4a2 Cyb5r1 Gls Rapgef5
Gna14 Parvb Kcnj6 Ap3b2 Slc7a7 Kdelr3 Cfp Susd2 Phc1 Agtrap Ubl3 Fabp3 Fgfr1 Tbc1d15 Tmem132c Pcdhga5 Clybl Oprd1 Mllt6 Atp8a2 Usp29 Fgr Ablim2 Ifitm1 Traf1
Kif2c Cpne5 Galnt2 Txnip Slc25a1 Cdk6 Stoml1 Rcor2 Myo3b Neurog1 Mad1l1 Lgr4 Sil1 Pgpep1 Enox1 Rps19 Usp48 Ube2h Pdpn Wwox Igf2bp1 Fbxo24 Trim26 Slc2a1 Rhbdl3
Plekhf2 Pbx3 Myo1f Pcdhga10 Manba Llgl2 Glud1 Msi2 Gnai2 Tead4 Tox Foxp4 Nxn Snx10 Gpx4 Nt5c2 Ext1 Pam Hyal1 Cdc34 Slc38a8 Spry4 Rgma Zic2 Cox4i1
Myo16 Elovl6 Dact3 Ephb2 Ctnnbl1 Myo10 Spsb1 Agap1 Dsp Dbf4 Nes Tgm2 Irak3 Pde1b Ect2 Hoxd11 Hhat Pcsk6 Prdm14 L1td1 Rps26 Tead1 Grtp1 Dock5 Iqgap1
Foxh1 Dclk2 Ndufaf3 Hspg2 Mnt Tanc1 Pacrg Cic Cd86 Bcl2l1 Acad11 Radil Tlx1 Hrh2 Zc3h12a Ttc23 Lemd1 Fnbp1 Armc9 Sgms1 Kcnq4 Adrb3 Hpcal1 Adipor1 Jarid2
Zfhx2 Cdyl Fgfr2 Lefty2 Wipi2 Tcf7l1 Mgat5b Ssbp4 Pcdhgb1 Capns1 Plekhh1 Srpk1 Ralgapa2 Ica1 Fam193a Baz2b Adamts14 Pfdn1 Slc6a6 Dalrd3 Arhgef2 Cpsf4l Elavl4 Fryl Def8
Tulp2 Pcdhga11 Pou5f1 Otx1 Socs3 Fgf10 Cdh1 Atcay Tbx4 Ctbp2 Urgcp Zyg11a Cradd Etv4 Sh3pxd2a Nfat5 Ddit4 Itsn1 Onecut1 Mycn Ctdp1 Rax Vwf Actrt2 Gap43
Pcdhgb6 Arhgef10l Plekha4 Ube2ql1 Aak1 Fgf1 Fmnl2 Aldh1a2 Shb Bmf Cbfa2t2 Adamts9 Pde8a Pgap1 Grik3 Pigl Gse1 Lhpp Shisa7 Kctd3 Slc29a1 Cfdp1 Lrch4 Sap25 Gfod1 Srrm4
Vangl2 Mfsd6 Dym Hoxb13 P4ha1 Sox12 Dnajc13 Chst8 Tnrc18 Tcea3 Pax5 Sfrp1 Ppfibp2 Immp2l Klhl21 Dkkl1 Rnf220 Gpa33 Ninj1 Lrp1b Sntb2 Tmem51 Ankrd6 Nid2 Igsf21
Urm1 Pipox Eri3 Svil Ankrd10 Atp2b2 Adap1 Gemin7 Pitpnc1 Bend3 Pgs1 Crmp1 Xrn2 Ezr Pou2f3 Lekr1 Patz1 Ttn Kndc1 Chd9 Ireb2 Dppa2 Frmd4b Slc6a7 Thtpa
Jdp2 Cnpy1 Patl2 Atp1b2 Lpar6 Tm9sf4 Ptch1 Spc24 Greb1l Phf20 Pdgfc Mcf2l Pvr Nhsl2 Hoxb2 Rest Rif1 Parp1 Mknk1 Arid1b Dock1 Erbb3 Rasa4 Shroom2 Gad2
Gja1 Rbm14 Plk3 Rnf150 Col13a1 Kcnt2 Ptk2 Acss1 Slc39a14 Cuedc1 Rb1 Rab11fip4 Sirpa Dpys Fgf4 Max Plekhg1 Pde6a Cep68 Hs6st1 Gga2 Lrrc2 Dennd2c Wrap53 Spg11
Kirrel2 Dll1 Calhm2 Rac1 Dtna Sh2d5 Jup Smarcad1 Fhod3 Prkca Ruvbl1 Sipa1l2 Nufip2 Ncam1 Tle6 Nanos3 Rev1 Dido1 Capn5 Cpt1a Actn1 Tbc1d10b Ppp2r5c Aqp3 Phf13
Cdh13 Erc2 Casz1 Syne1 Nacc2 Dst Sf3a3 Nodal Smad7 Gipc2 Tcea1 Abca4 Glod5 Gcnt2 Stmn2 Nucb1 Chka Xpnpep1 Rfx3 Wdfy3 Vcan Igf2bp2 Tbx3 Zbtb7a Vangl1
Slc43a1 Eif4e2 Rapgef3 Asap3 G2e3 Mast1 Ap3m2 Macf1 Bcar3 Trim28 Ergic1 Itgb7 Pef1 Fzd10 Apba2 Rnaseh2b Ildr1 Hhipl1 Adam19 Pcdhga9 Nav2 Nup98 Dlg5 Epha4 Btbd19
Tet2 Unc5b Spic Tspan32 Elmod2 Cd80 Rbpms Prkg1 Klf2 St3gal4 Atp8a1 Akap6 Rai1 Tbc1d8 Suds3 Neurod1 Tacc2 Pex13 Gfpt2 Tiam2 Fzd5 Pde9a Slc15a1 Ina B4galt6
Scpep1 Tesk2 Spock1 Sgce Tmem106a Prdm16 Rsph1 Nrxn1 Arhgap17 Tle1 Gpr107 Lasp1 Gpc6 Notch1 Plxnb2 Dhx32 Grik4 Cyp39a1 Thbs3 Zscan10 Ksr1 Slc5a11 Adap2 Myh7b Ahdc1
Clmn Fli1 Evc2 Myh9 Pcdhgb7 Dpp6 Ski Jam2 Elmo1 Dlgap1 Nfic Trim71 Pde4d Klhl34 Sez6 Abcc4 Slc35f2 Hvcn1 Lef1 Stox2 Rps6ka2 Nr5a2 Tns3 Nfib Evc
Sgk1 Sesn2 Sdk1 Has3 Spred2 Zbtb45 Dapk1 Tnfrsf21 Clpb Pcdhga2 Tns1 Trem2 Pcdhga7 Dlc1 Fam3c Glt1d1 Gss Astn2 Cabin1 Ldhb Meis2 Znfx1 Cbx7 Map4k4 Il17rd
Gabbr2 Rgs20 Rnf135 Ebf1 Auts2 Fscn1 Sema3b Lrtm2 Plagl1 Polr2e Dyrk3 Gna13 Fubp3 Nme7 Vti1a Rap1gap2 Fut9 Msra Rab27a Ptprf Ntn1 Inppl1 Ssr2 Rims2 Wdr7
Tor3a Cyb5r3 Rai14 Rxra Gli2 Gpc3 St6galnac3 Kank2 Ppp1r9a Grhl3 Fbxo15 Haus1 Enpp3 Myl6b Upp1 Optn Ccnd3 Asap2 Pmepa1 Ttll6 Top3a Ccdc88c Pard3b Zfp42 Schip1
Hyal3 Mall Actn4 Lefty1 Fbxo27 Sox13 Sema5b Sema4b Cldn14 Zfp57 Tead2 Ddx6 Cdc37l1 Fbxo36 Dtnb Mapt Lipc Epha2 Plekhm1 Ptprk Bcl3 Grm4 Syn3 St3gal3 Src
Phyh Eif4g3 Nanog Pcdhga1 Stmn1 Chn2 Zmiz1 Runx1t1 Rhof Lmx1b Ubr5 Cd38 Mta3 Glis3 Thada Atxn7l1 Fn1 Slc7a3 Tmprss5 Lfng Ift52 Klhdc7a Coro6 Reep3 Prkch
Hivep3 Rbbp5 Brwd1 Alpl Prune2 Prickle2 Rlim Slc7a5 Plin3 Pcdhgb2 Hoxb3 Map2k3 Akap1 A4galt Itga9 Nfatc4 Psmd7 Notch4 Sipa1l3 Ephb3 Pdgfrl Polr3b Casq2 Lrrc25 Elmo2
Lifr Foxp1 Tnfsf11 Syn1 Pcdhga4 Angpt2 Sulf2 Thumpd3 Ctdsp2 Fat1 Phyhd1 Ccdc3 Rufy1 Pcdhga6 Nrp2 Spp1 Ass1 Zmat4

Gene list: SMAD3 22036565 ChIP-Seq ESCs Mouse
Study: PMID:22036565
